Organism: Homo sapiens
Source: Harmonizome dataset CTD Gene-Disease Associations
Set type: disease
Association: gene-disease associations by manual literature curation
Measurement: association by literature curation

Genes (38):
BSCL2, CRH, KISS1R, LEPR, LHB, KISS1, IGFALS, TSHB, APOA4, THRB, ZC3H10, CYP3A5, PSMC3, KAT2B, SUCLG1, VCP, ESR1, CASP9, PPIE, HSPA8, GRSF1, KCTD10, DIO1, STAR, HSD17B2,
DKK1, IDH1, BAX, CYP17A1, NCF2, CYP51A1, HSD17B1, PIM1, ACO2, CYP1A1, KLF9, TTPAL, HDAC1

Gene set: Puberty, Delayed
Link: http://ctdbase.org/detail.go?type=disease&acc=MESH:D011628
